# autosomal recessive spinocerebellar ataxia 2

Organism: Drosophila melanogaster
Source: Alliance of Genome Resources disease annotations
Evidence codes: IEA electronic annotation

An autosomal recessive cerebellar ataxia that is characterized by juvenile onset of progressive cerebellar ataxia, axonal sensorimotor peripheral neuropathy, and increased serum alpha-fetoprotein, and has material basis in homozygous or compound heterozygous mutation in the senataxin gene on chromosome 9q34.

Associated genes (1):
- CG8728 (uncharacterized protein): implicated via orthology, IEA based on PMPCA (Hsa)

Identifier: DOID:0080061
Synonyms: Cerebellar Hypoplasia, Nonprogressive Norman Type; Cerebelloparenchymal Disorder III; congenital cerebellar granular cell hypoplasia and mental retardation; CPD3; CPD III; PMPCA-RELATED CONDITION
Parent terms: is a autosomal recessive cerebellar ataxia; is a primary cerebellar degeneration
